GO2000543 positive regulation of gastrulation
Homo sapiens, miEAA, miRWalk GO mature

microRNAs (20):
hsa-miR-335-5p, hsa-miR-1180-3p, hsa-miR-30c-2-3p, hsa-miR-1226-3p, hsa-miR-132-3p, hsa-miR-186-5p, hsa-miR-183-5p, hsa-miR-93-5p, hsa-miR-324-5p, hsa-miR-18a-5p, hsa-miR-296-3p, hsa-miR-23b-3p, hsa-miR-744-5p, hsa-miR-324-3p, hsa-miR-21-5p, hsa-miR-181a-5p, hsa-miR-124-3p, hsa-miR-196b-5p, hsa-miR-29b-3p, hsa-miR-877-5p
